Organism: Canis lupus familiaris
Source: Gene Ontology annotations
Aspect: molecular function
Evidence codes: EXP inferred from experiment; IBA biological aspect of ancestor; IEA electronic annotation; ISS sequence or structural similarity

Genes annotated directly (5):
- GLB1 (galactosidase beta 1): enables, EXP PMID:8725782; IEA; ISS
- GBA3 (glucosylceramidase beta 3): enables, IBA; IEA
- GLB1L (galactosidase beta 1 like): enables, IEA; IBA
- LOC607396 (beta-galactosidase-1-like protein 2): enables, IEA
- LOC606786 (beta-galactosidase-1-like protein 2): enables, IEA

GO term: beta-galactosidase activity
Catalysis of the hydrolysis of terminal, non-reducing beta-D-galactose residues in beta-D-galactosides.
Identifier: GO:0004565
Parent terms: is a galactosidase activity
